adenine biosynthetic process
Escherichia coli K-12, Gene Ontology annotations

The chemical reactions and pathways resulting in the formation of adenine, 6-aminopurine, one of the five main bases found in nucleic acids and a component of numerous important derivatives of its corresponding ribonucleoside, adenosine.

Identifier: GO:0046084
Synonyms: adenine anabolism; adenine biosynthesis; adenine formation; adenine synthesis
Parent terms: is a purine nucleobase biosynthetic process; is a adenine metabolic process
Child terms with annotated genes: adenine salvage (1)
Aspect: biological process
Evidence codes: IBA biological aspect of ancestor

Genes annotated directly (1):
- purM (phosphoribosylformylglycinamide cyclo-ligase): involved in, IBA

Further genes annotated to more specific terms (1):
apt
